# retinitis pigmentosa 26

Organism: Rattus norvegicus
Source: Alliance of Genome Resources disease annotations
Evidence codes: IEA electronic annotation

A retinitis pigmentosa that has material basis in mutation in the CERKL gene on chromosome 2q31.

Associated genes (1):
- Cerkl (CERK like autophagy regulator): implicated via orthology, IEA based on CERKL (Hsa), Cerkl (Mmu)

Identifier: DOID:0110368
Synonyms: CERKL-RELATED DISORDER; CERKL-RELATED DISORDERS; RETINITIS PIGMENTOSA TYPE 26; RP26
Parent terms: is a autosomal recessive disease; is a retinitis pigmentosa
